# metal resistance: decreased

Organism: Candida albicans SC5314
Source: Candida Genome Database phenotype annotations

The level of resistance to a specific metal or metals.

Genes whose perturbation gives this phenotype (2):
- VMA10 (H(+)-transporting V1 sector ATPase subunit G): null, homozygous diploid, classical genetics PMID:31542189
- VMA4 (H(+)-transporting V1 sector ATPase subunit E): null, homozygous diploid, classical genetics PMID:31542189

Further genes annotated to more specific terms (44):
ADE5,7, BRO1, CAALFM_C503480CA, CAP1, CCZ1, CRP1, CUP1, CUP2, DOA4, GZF3, HOG1, KER1, MDS3, MRS4, MVB12, NDT80, PDE1, PDE2, PEP7, PTC4, PTC5, RAS1, RIM101, SEF2, SFU1,
SKO1, SNF7, SOD2, SPF1, SSK2, TFP1, TUP1, VMA7, VPS11, VPS15, VPS20, VPS22, VPS28, VPS34, VPS36, VPS4, VPS51, ZCF31, ZRC1

Child terms with annotated genes: metal resistance: decreased (copper(2+)) (19); metal resistance: decreased (lithium(1+)) (1); metal resistance: decreased (lithium chloride) (12); metal resistance: decreased (lithium) (1); metal resistance: decreased (cadmium) (6); metal resistance: decreased (silver(1+)) (2); metal resistance: decreased (silver) (1); metal resistance: decreased (copper) (2); metal resistance: decreased (zinc(2+)) (2); metal resistance: decreased (calcium(2+)) (2); metal resistance: decreased (copper(2+) sulfate) (1); metal resistance: decreased (cadmium dichloride) (1); metal resistance: decreased (cobalt(2+)) (2); metal resistance: decreased (iron(3+)) (1); metal resistance: decreased (cadmium(2+)) (2); metal resistance: decreased (manganese(2+)) (3); metal resistance: decreased (silver(1+) nitrate) (1); metal resistance: decreased (zinc cation) (1); metal resistance: decreased (iron cation) (1); metal resistance: decreased (manganese cation) (1); metal resistance: decreased (sodium) (1); metal resistance: decreased (potassium) (1)
